Organism: Nakaseomyces glabratus CBS 138
Source: Gene Ontology annotations
Aspect: biological process
Evidence codes: IEA electronic annotation

Genes annotated directly: acts upstream of or within, IEA (7):
BNR1, CAGL0A03872g, CAGL0G08558g, CAGL0J07172g, CAGL0J08206g, CAGL0K02783g, CAP2

Further genes annotated to more specific terms (29):
CAGL0B02035g, CAGL0F00517g, CAGL0F00671g, CAGL0F07491g, CAGL0G02827g, CAGL0G04895g, CAGL0G07909g, CAGL0G09735g, CAGL0G10065g, CAGL0H00891g, CAGL0H10516g, CAGL0I02750g, CAGL0I09064g, CAGL0J05544g, CAGL0J05632g, CAGL0K01133g, CAGL0K03487g, CAGL0K07095g, CAGL0K12892g, CAGL0L05390g, CAGL0L07788g, CAGL0L08338g, CAGL0L12144g, CAGL0M11396g, CAGL0M12595g,
CBK1, COF1, PFY1, ROM2

GO term: actin cytoskeleton organization
A process that is carried out at the cellular level which results in the assembly, arrangement of constituent parts, or disassembly of cytoskeletal structures comprising actin filaments and their associated proteins.
Identifier: GO:0030036
Synonyms: actin cytoskeleton organisation
Parent terms: is a cytoskeleton organization; is a actin filament-based process
Child terms with annotated genes: actin filament organization (18); cortical actin cytoskeleton organization (17); establishment or maintenance of actin cytoskeleton polarity (3); actomyosin structure organization (12); mating projection actin fusion focus assembly (4)
